GO term: sterol binding
Species: Canis lupus familiaris
Database: Gene Ontology annotations
Description: Binding to a sterol, a steroid containing a hydroxy group in the 3 position, closely related to cholestan-3-ol.
Identifier: GO:0032934
Parent terms: is a steroid binding
Child terms with annotated genes: oxysterol binding (9); cholesterol binding (42)
Aspect: molecular function
Evidence codes: IBA biological aspect of ancestor; IEA electronic annotation

Genes annotated directly (3):
- OSBP (oxysterol binding protein): enables, IBA; IEA
- OSBPL11 (oxysterol binding protein like 11): enables, IBA; IEA
- OSBPL9 (oxysterol binding protein like 9): enables, IBA; IEA

Genes annotated directly: enables, IEA (19):
A0A8I3PDV0, FABP1, GRAMD1A, GRAMD1B, GRAMD1C, LOC119876012, NPC1, NPC1L1, NPC2, OSBP2, OSBPL10, OSBPL1A, OSBPL2, OSBPL3, OSBPL5, OSBPL6, OSBPL7, OSBPL8, SCAP

Further genes annotated to more specific terms (32):
- RORC (RAR related orphan receptor C)
- SCP2 (sterol carrier protein 2)
- PROM1 (prominin 1)
- CAV1 (caveolin 1)
- RORA (RAR related orphan receptor A)
- VMA12 (vacuolar ATPase assembly factor VMA12)
- TSPO2 (translocator protein 2)
- GPR141 (G protein-coupled receptor 141)
- TSPO (translocator protein)
- A0A8I3PFS4
- APOA2 (apolipoprotein A2)
- PROM2 (prominin 2)
- GPR183 (G protein-coupled receptor 183)
- STARD4 (StAR related lipid transfer domain containing 4)
- SCARB2 (scavenger receptor class B member 2)
- STAR (steroidogenic acute regulatory protein)
- SOAT2 (sterol O-acyltransferase 2)
- STARD3 (StAR related lipid transfer domain containing 3)
- SOAT1 (sterol O-acyltransferase 1)
- SULT2B1 (sulfotransferase family 2B member 1)
- LOC487015 (myelin P2 protein)
- MINAR2 (membrane integral NOTCH2 associated receptor 2)
- GAS1 (growth arrest specific 1)
- SMO (smoothened, frizzled class receptor)
- ERLIN1 (ER lipid raft associated 1)
- APOA1 (apolipoprotein A1)
- APOD (apolipoprotein D)
- ERLIN2 (ER lipid raft associated 2)
- STARD3NL (STARD3 N-terminal like)
- STARD5 (StAR related lipid transfer domain containing 5)
- SIDT1 (SID1 transmembrane family member 1)
- SLC38A9 (solute carrier family 38 member 9)
